Gene set: Complement Activation in Glomerulonephritis
Species: Homo sapiens
Database: Enrichr library Elsevier Pathway Collection
Set type: genes taking part in a curated pathway
Resource: http://www.transgene.ru/disease-pathways/

Genes (20):
- C1QA (complement C1q A chain)
- C1R (complement C1r)
- C1S (complement C1s)
- C2 (complement C2)
- C3 (complement C3)
- C3AR1 (complement C3a receptor 1)
- C4B (complement C4B (Chido/Rodgers blood group))
- C5 (complement C5)
- C5AR1 (complement C5a receptor 1)
- C6 (complement C6)
- C7 (complement C7)
- C8A (complement C8 alpha chain)
- C9 (complement C9)
- CFB (complement factor B)
- CFD (complement factor D)
- CFH (complement factor H)
- CFHR1 (complement factor H related 1)
- CFHR5 (complement factor H related 5)
- CFI (complement factor I)
- CFP (complement factor properdin)
